TMOD3 (Homo sapiens): relations recorded in MSigDB transcription factor motif sets

TMOD3 has its expression controlled by ETS2; FOXA1; FOXD1; FOXF2; FOXO4; GATA4; NR3C1; NRF1; PBX1; POU2F1; REPIN1; SPI1; STAT5A; STAT5B; TEAD1; TFAP4.